Organism: Homo sapiens
Source: singleCellBase
Tissue: Prostate

Markers, PMID 33032611 (1):
HPGDS

Markers, PMID 33420488 (3):
- MMS4A2
- TPSAB1 (tryptase alpha/beta 1)
- TPSB2 (tryptase beta 2)

Cell type: Mast cells, Prostate
Papers: Identification of a distinct luminal subgroup diagnosing and stratifying early stage prostate cancer by tissue-based single-cell RNA sequencing | Single-cell analysis reveals transcriptomic remodellings in distinct cell types that contribute to Human prostate cancer progression
